negative regulation of mRNA metabolic process
Rattus norvegicus, Gene Ontology annotations

Any process that stops, prevents or reduces the frequency, rate or extent of mRNA metabolic process.

Identifier: GO:1903312
Synonyms: down regulation of mRNA metabolic process; down regulation of mRNA metabolism; down-regulation of mRNA metabolic process; down-regulation of mRNA metabolism; downregulation of mRNA metabolic process; downregulation of mRNA metabolism
Parent terms: is a negative regulation of RNA metabolic process; is a regulation of mRNA metabolic process
Regulates: negatively regulates mRNA metabolic process
Child terms with annotated genes: negative regulation of mRNA processing (26); negative regulation of mRNA modification (4); negative regulation of mRNA catabolic process (86)
Aspect: biological process
Evidence codes: IEA electronic annotation

Genes annotated directly (1):
- Ptbp1 (polypyrimidine tract binding protein 1): involved in, IEA

Further genes annotated to more specific terms (110):
A1cf, Acin1, Adarb2, Akr1c1, Angel2, Apobec1, Axin2, Bag4, Boll, C1qbp, Celf4, Cfap161, Cirbp, Cryz, Csde1, Dazl, Dhx34, Dhx9, Dicer1, Dnd1, Dyrk1a, E2f1, Eif4enif1, Elavl1, Elavl4,
Fam76b, Fblim1, Fbll1, Fus, Fxr1, Gdnf, Hnrnpa0, Hnrnpa2b1, Hnrnpab, Hnrnpc, Hnrnpd, Hnrnpk, Hnrnpl, Hnrnpu, Igf2bp1, Igf2bp2, Igf2bp3, Ikbke, L1td1, Larp1, Larp1bl, Lrpprc, Mapkapk2, Meioc, Mettl14,
Mtor, Myd88, Nbas, Nicol1, Noct, Npm1, Nrde2, Pabpc1, Paip1, Pcbp4, Pkp1, Pkp3, Prrc2a, Prrc2b, Ptbp3, Qki, Rbm10, Rbm20, Rbm24, Rbm38, Rbm42, Rbm46, Rbm47, Rbmxl1, Rnps1,
Sap18, Secisbp2, Sfswap, Slc11a1, Slirp, Srsf1, Srsf10, Srsf4, Srsf6, Srsf7, Srsf9, Syncrip, Taf15, Tardbp, Tent4a, Tent4b, Tent5a, Tent5b, Tent5c, Tent5d, Thrap3, Tirap, Tob1, Traf2, Traf3ip2,
Traf5, U2af2, Upf3a, Vegfa, Vip, Ybx1, Ybx2, Zar1, Zc3h14, Zfp36
